# PMC3249400__F2

Organism: Homo sapiens
Source: Harmonizome dataset PFOCR Pathway Figure Associations 2023
Set type: pathway

AMP-activated protein kinase (AMPK) signaling pathway coordinates cell growth, autophagy, & metabolism (Pathway Figure Optical Character Recognition, )

Genes (16):
ATG13, ATM, BRAF, FLCN, FNIP1, FYN, MTOR, NF1, PDK1, PTEN, RHEB, TAB1, TAB2, TSC1, TSC2, ULK1

Study: PMC3249400
Link: https://pfocr.wikipathways.org/figures/PMC3249400__F2.html
